Organism: Homo sapiens
Source: Harmonizome dataset GeneRIF Biological Term Annotations
Set type: biological term
Association: gene-biological term associations from literature-supported statements describing functions of genes
Measurement: association by literature curation

Genes (1991):
GABRG1, INA, FIS1, EDNRB, PRKCA, ANGPTL4, IL32, XPC, NOTCH1, TACR3, CD1A, SYTL4, CHP2, WNT5A, MMP14, GRPR, AGT, TLR8, GCNT2, PTHLH, CEP290, DRD4, ANGPTL3, PRDX1, ADH4,
NFE4, NFKB1, CDC73, MYCN, CDC25C, RBM24, NR2F2, MIR218-1, MIR655, S100A2, CSF1, GNL1, DES, FHL1, PYY, APOBEC3H, LY6E, SLC38A1, IGHG1, MRTFA, PIK3R1, MYO6, RIGI, ALOX5, P2RX7,
MMP1, FGA, PYGM, KLF4, ITGA2B, RRM2, PRKDC, LIF, MT-ATP6, PPARG, RAB7A, EPX, PNP, GABRE, GHR, PAK4, IL17RD, GNRH1, RAD50, MIR125B2, KLK1, IFNA1, ERBB4, DIABLO, POLI,
IL5, HJV, ID1, CYP1A2, UCN3, MAPT, ANXA5, EGF, SORT1, CD47, NOS1, TBCE, ERAP1, MIP, SLC10A2, GNAQ, NME1, CCNB1, DIXDC1, BUB1, PDK1, TFPI, SOCS6, MAP2K4, WSB1,
CCAR2, CEBPB, AHNAK, TBX21, CHRM3, PRMT6, STAT6, NTRK2, SOD1, APLNR, OPN5, PDE3A, HCAR2, FGFR3, CTTN, NCF2, AXIN1, PCSK5, CYP2B6, NOX4, RAB27A, ITGAE, IL10, HAS2, STAT5A,
CFH, CHI3L1, ACKR1, PDHA1, KLF8, CCNF, P4HTM, CDH13, IRF3, LMO4, SHH, BRAF, BBC3, ACKR5, DTX4, TAF5L, RAD18, PLD1, FANCE, GLI2, ADAM33, ANXA7, CHMP2B, PLK1, EPM2A,
SNCG, GPX1, BMP2, CASR, CDKL5, KIF11, NFASC, MECP2, PFKFB4, NR2F1, RBP3, ABCA3, CD1B, ACKR3, MIR125B1, NCR1, GCH1, NAMPT, MTA1, SPECC1L, CALCRL, E2F4, MDK, ICAM1, HNRNPA2B1,
EPHX2, RHCG, IDH1, ADCY6, MIR148A, ARL6IP5, CTCF, HIP1R, MIR487B, UGT1A3, DLX4, SERPINE1, TET1, ELF3, SELP, SLC34A1, REST, MSH6, GRB14, SULT1A3, TBK1, MC1R, GRK5, MIS12, CSF2,
F3, CD34, ZAP70, LEPQTL1, CYP1A1, ICAM2, PNPLA6, PITX2, CDKN1A, ABCC8, RNF41, PRLR, BCHE, IL23A, PAK1, INHBA, DMD, MAOA, MPIG6B, SLC5A3, PEBP1, AQP4, PLA2G4A, BIRC5, TNFRSF10A,
ADAMTS13, CD14, ATXN3, SOX17, NCK1, HRH1, LRRK2, ADH1B, SPTA1, MMP13, USP18, OPRM1, CP, TJP1, CDK11B, NKX2-1, CRIM1, SAA1, TNFRSF8, AURKA, C3, CDK5, GRP, OLA1, ATP5IF1,
OGG1, SIX1, STAT3, TTBK1, TNFRSF4, AHI1, EPCAM, MCL1, FBXW7, TUSC1, JAK3, PDE4B, F8, GRM5, PSMD10, TBCB, DHX9, C1QA, ANG, CDC25B, ATP7B, TWIST1, DDIT4, NTSR1, MUTYH,
RAB4A, RPS6KA5, PRSS8, FBXL5, DDB1, COL1A1, GLI1, MPZ, KIF5B, IL6R, SLC29A1, CDC37, CNR2, THBD, BCL2L2, OTC, YAP1, C9, UNC93B1, IFNB1, DPAGT1, TSPO, ERBB2, LIN28A, LYPD3,
GHRL, KRIT1, MC4R, VCAN, DKK1, IGFBP1, FGFR4, TNFRSF11A, NFATC1, PDPK1, BGLAP, MIRLET7A1, KAT5, NUMA1, ORAI1, GALNT6, ADAM17, CXCL2, MIR142, PTPN11, CALB2, SF1, GRIA2, MTM1, PALLD,
NLRP3, SREBF1, TF, FSTL3, TPH1, HLA-B, AQP3, DDR2, MBL1P, ATN1, MIR150, PHEX, PINK1, KAZN, DEFT1P, MBL2, NR0B1, TRIM22, EWSR1, LAMA3, VDAC1, MGAT5, TSC1, RHOC, TRPV1,
MASTL, KAT2B, RASSF1, PTH1R, RETN, CBL, MIR99A, PSME3, KIFC1, IL31RA, MTNR1A, SP1, HBA1, ETS1, RHO, PADI2, NKX2-5, DEFB103B, PIM1, ABL1, NOD2, DVL2, HP, CNTN1, VAPB,
MIR1228, HMGA1, LEP, APOBEC3G, ATXN1, EFEMP1, LYRM4, HLA-DMA, CXCL10, HNF4A, MLH1, AMER1, RYR1, SPHK2, CDK9, DUSP4, SCN10A, RHOB, GLUD1, PRKACA, LAMB2, DUSP1, ST14, NT5E, FGFR2,
PRSS36, CSF3R, XIAP, MIR1915, SIGMAR1, MLC1, RALBP1, C1QC, PPP2R5C, DKK2, CASP3, SIRT5, PVT1, PALB2, PDCD6IP, BCR, TARDBP, RBL1, CENPA, MBD3, CCNA2, LITAF, AHSP, EIF2S1, CAMK4,
CYP19A1, MTHFR, PARG, HHIP, RPS15, MICA, NR3C1, ALOX15B, MIR26A1, MIR30B, APP, RGS2, SIRT1, RIPK2, GSK3B, TSTD1, ALB, TIMP1, SREBF2, TSHR, SLC23A2, PRKN, LEPR, CCND3, RASAL1,
GRB10, ARNT2, LONP1, WWP1, KIF18A, NRCAM, AIFM1, TTF1, YBX1, S100A4, CD55, LPAR1, PAK2, GHRH, TIMP2, GDF15, NPR1, SLC12A2, ADCYAP1, CRYAB, AQP1, CAV3, TRMT9B, ASH1L, PIK3C2B,
HSF4, CDK8, CALD1, SLC9A1, KLF16, KCNH1, APOE, PRNP, BRCA2, CYP7A1, ATM, PI4KA, HK2, JUN, SIAH2, SHC1, KNL1, MMP7, CAMP, SYK, HDC, UQCRH, SELENON, TFRC, BMF,
ATP1A3, CCR7, CDX4, PLG, GABRG2, TAC1, PPP1R15A, TRIM5, CD58, GCG, IKBKB, IDH2, GNA12, POU4F2, ZNF37A, PTGFR, APOBEC1, FGF1, SSRP1, HNF1B, TAL1, APOB, INPPL1, CYLD, PER1,
CCL5, UCP2, CD1D, SPARC, ILK, SLC20A2, DEFB1, PBX1, MAPK8, CAVIN3, PSD, CYP24A1, SLC5A8, ALMS1, CBX1, TRB, LDHA, BAG1, CEBPA, FGG, CRHR2, TTR, S100B, BACE2, KCND2,
ZBTB7A, ARHGEF7, MIR376A1, PRKD1, FUS, S100A6, CX3CL1, PRDX6, CYP2A13, MAPK10, CHRNA7, NCAM1, FTO, TAB2, B3GNT1, APOA1, DNMT1, TGFB1, GH1, PDZK1, ADAR, UVRAG, BCL2L12, TREM1, TPM1,
PLXNB3, LRP1B, KCNMA1, NOS3, TRPM5, MS4A2, DMBT1, LY6K, CDC20, IGFBP4, FANCD2, CDKN2B-AS1, HMGB1, ST6GAL1, RPGR, PRKAR1A, SHBG, GJA1, H2BC21, CYP2C9, GNAI3, TCF3, HTT, TLR2, MIR93,
LATS1, ABCG8, DDX3X, PRDX5, SPATS2L, PLAT, SPR, MIR34A, MIR16-1, HSPA4, QRFP, FXR1, DFFA, WFS1, GADD45A, C9orf72, SLC1A2, IRF5, ADRA2A, FGFR1, NFE2L2, ADAM15, RPS19, INS, IL18,
CD63, KIF17, CCND1, EZH2, PRKAA1, UNG, GABBR1, ATP6V1H, SRCAP, SPAST, KIF1B, U2AF2, ALPL, PTGS1, XDH, MTAP, SELENBP1, MIR204, IRF7, SFTPA1, SERPINB5, RPS6KA6, ITGAV, KCND3, IGK,
KMT2A, AGTR2, IL2, PECAM1, CRTC2, HNRNPK, NOD1, POLB, PRODH, MMP2, CHUK, RBL2, IRX1, CDC6, MELK, PCMT1, CKM, RANBP2, DAP3, PPP2R2A, BNIP3, PTGS2, FGF2, XPNPEP2, SCLY,
CDKN2A, CREBZF, PNPLA3, LOXL2, BAK1, CASQ2, PIAS3, PPP2CA, FOXA1, PROCR, DNM2, BCL10, TAC3, WNK4, LCT, RAG2, NAT2, GP9, FOXP3, PPP1R1B, NHERF1, HSD11B1, PIN1, ERCC4, RHOV,
SLC44A1, PRC1, DAO, SORL1, MIR212, RRM2B, CPB2, NLGN1, SCARB1, NCOR1, ENO1, PAPPA, NPY, SLC12A3, MIR637, NTF3, TNNT2, EPB41, NRP1, NR1H3, FMR1, CDX2, PON1, ARRB1, RSAD2,
PDCD1LG2, TERF2, IRAK1, NGLY1, FCGR2A, IFNL1, NR1H2, FAS, ADAM10, MYC, HBB, PARP1, PAEP, GPX3, PGR, TUBA1A, AVPR2, SH3GLB1, MS4A1, CXCL3, MUC5AC, GZMB, BST2, YBX3, CRLF2,
KRT17, IL17F, SIX6, C1QB, PPARA, SFRP1, CXCR3, CAND1, MAP2K3, SLC5A2, PDIA3, SCN1A, RAC1, MIR140, BCL2L11, PRTN3, FOXM1, E2F1, IGFBP3, F2, MLNR, CA2, ACTB, ALK, F2RL2,
NLRC5, CTBP1, SMARCA1, LDLR, MAPK1, PLCE1, SLC6A2, SLC19A3, MIR190A, TNFSF13B, HLA-DRB1, OGA, GDF5, TRPA1, PIK3CA, GCK, ALDH1L1, TERT, CCR5, ELF4, PTTG1, LRP1, CD22, SRSF1, SOD2,
IFNL3, ELN, PARK7, TNFSF11, PTH, LYL1, AIM2, KIR2DL4, TXN, SCN2A, CLEC7A, CCL4, SHOX, CCN1, CHRM2, KNG1, C1QTNF1, ADCY7, DCK, FOS, TRAF4, SLC40A1, CRYGD, IL21, TCF7L1,
PML, HSPA5, EIF5A2, LIN9, RGS4, BAX, TFAP2A, GCKR, PON2, BDNF, ANPEP, POU2F3, ADRB2, SPART, SLC19A2, NR4A2, USP1, A2M, PXN, DPT, LGALS1, GJA5, GDAP1, LHX4, SERPINC1,
ETV6, COL2A1, MYD88, PPARGC1A, MIR15B, CCL3, WFDC21P, COMMD5, KCNMB1, BDKRB2, GBA1, EPHA2, ADPRS, FASLG, AGRP, TCF4, CD40, DNM1, HTR3A, CCNT1, GCDH, CHRM1, MIR155, TAB1, JAK1,
TBXA2R, PKP1, PIK3CG, AKAP12, SNCAIP, WT1, G0S2, RAP1A, IGFBP5, PAX6, PURA, STAT5B, ICOS, RBMXP1, RB1, IRS2, SFN, PRKACG, LAMB3, TNF, CASP14, EBAG9, VWF, EGR3, PRDX2,
RAB6C, SLC23A1, GLI3, PACS1, ABCG2, FOXO3, BCL2L14, CRYBA2, RARA, SALL3, SKP2, THBS1, SPP1, MIR145, MYB, CLCN1, AGTR1, SOX3, SLC25A37, MIR200B, PTGES, CFHR1, APOD, NRAS, GPBAR1,
CACNA1E, CCL14, MITF, PDK3, PMAIP1, GRB7, NTRK3, IL27, NEDD4, LRRC3B, PCSK9, TLR9, NUMB, NET1, FUT7, MCAM, MYOC, SLC6A3, IGFBP2, SPRR1B, NF1, TP73, ALDH3A2, MICB, CDH5,
NOTCH2, IGF2R, SLCO1B3, NDRG2, NLRC4, APC, XRCC1, PHB1, SLC6A4, MYOD1, ARRB2, CFI, KLF11, FGF7, ITGAM, PRF1, ZEB1, SERPING1, SAPCD2, MYLIP, SRC, CIITA, CDH2, PTP4A1, SIRT6,
WFDC2, BAG3, AKT1, MST1, MAD2L2, RGMA, PRPH, TNFRSF14, CHFR, TLR3, EFNB1, TRPM8, ATRX, OLR1, XRCC3, TMSB4X, KPNB1, WIF1, FOLR1, ATF2, EPAS1, DTNBP1, MLLT10, CTNNB1, HSPD1,
GRK2, PODXL, RREB1, MTNR1B, SDC2, LPA, FLT3, CRH, UBC, ING1, TPH2, TNFRSF13B, HTATSF1, TNFSF12, CASP12, GATA3, TCF7L2, MIR1225, RECK, IBSP, UBE2D1, ROR2, RAP1GAP, GPR183, TAS2R38,
RAMP1, CDK4, PRSS2, IL9, IFI27, CD200, SPRY2, CCNA1, ALKBH1, STIM1, SIAH1, TBX20, CCR3, YWHAE, MPL, HLA-A, H2AZ1, RHEB, IL1B, APLN, PDGFRB, HLA-DQB1, IGF2BP1, DTL, BMP4,
CLU, ERN1, STAG2, PROX1, LRP6, NDC80, IKZF1, MYH9, PLA2G7, NTS, OPTN, SCG2, ATR, TIAM1, CCR2, HTRA1, POU4F1, CASP8, ETV5, CACNA1A, ARL13B, PPP2R2C, GZMA, HERPUD1, BSG,
LCN2, ADARB1, TGFBR2, GRN, IFNL2, KLRC2, EOMES, MTTP, SCGN, NFAT5, MAP2K5, CFTR, AHR, RYR2, BSCL2, PCBP2, NTRK1, CRP, IDO1, CYP2C19, TMBIM6, PPP3CC, KLRK1, ELANE, AGAP2,
SNCA, STX6, CCL11, MB, RTN4, ISG15, FLII, KIR2DS2, MAP4, TRA, SLX4, MIR128-1, CCKBR, FAP, AQP2, TNFSF14, GABRA1, UBQLN4, POLR2A, DSP, MEFV, VEGFC, SMAD6, ERAS, KCNQ4,
EDN1, PTK2, IGF1, APOA2, CREBBP, PAFAH1B1, MGMT, CCNE1, PLAG1, CSF3, NOP53, EIF2AK1, SAT1, ERAP2, OGT, RHOU, HOPX, JUNB, EXO1, SERPINA1, MAP2, SLC12A5, ZFPM1, OPRL1, TAAR6,
AHSG, HSP90AA1, BCL2L1, SLC5A5, ACP3, WNT3A, PDGFB, PTPN1, FLG, LAX1, TSLP, ADAMTS4, PRKAB1, SOCS1, HDGF, PRKCG, MMP3, MAPK14, CCR6, KMT2D, PTPA, H2AC20, PRKCD, HSPE1, AR,
LILRB1, TYMP, PTGDS, TRADD, KITLG, IRAK4, KCNJ13, YRDC, CYP3A4, LCOR, DNMT3A, DHFR, TNFRSF18, TRPM7, PGF, LAMC2, NRG1, HTR1A, GREM1, ADCY3, CX3CR1, CALR, RAD23B, LTA, KLF9,
CLDN5, PTX3, DAG1, ERBB3, DCLK1, BMX, TLR4, MIR485, GYPB, KLRC1, ARFGEF2, BCAM, CDC42, HES5, SOCS5, GNE, KLRB1, CD4, PKP2, ADRB3, CARD10, MUC16, JAK2, RUNX1T1, KCNQ2,
F7, NUDT5, NPAS4, NPY2R, CHP1, FSTL1, FCGR1A, TXNL1, SOD3, THPO, NES, EP300, UBE4B, POMC, TRPC6, ATXN7, CSK, MIR31, KRT18, RAPGEF1, P2RY12, FCER2, CXCL12, DNMT3B, PTGER3,
LGR5, GJB2, EHF, MYLK, MIR192, TP53, SMO, ARHGAP45, CREB1, ZNF143, LTB4R2, DRD2, ESRP1, NPY1R, TACC3, RPS20, MIR200A, BAD, NCF1C, PLAU, MRPL41, SMN1, GAL, MMP12, PSMD4,
SUN1, PTPN6, H4C16, RELA, CDCA2, UIMC1, DEFB104A, SPRED1, RAF1, ADGRV1, TSC2, C5, MIR124-1, FLNA, INPP5J, IL12B, CD44, HINT1, AKT2, ESR1, CDK19, HAVCR2, CMKLR2-AS, S100A9, APOH,
THOC1, GLUD2, CTNND1, CDCP1, SIRPA, MID1, CATSPER1, HFE, BDKRB1, FYN, VHL, GLG1, PCNA, PRL, APOC3, DDAH1, ANXA1, PABPC1, ARNT, ANXA2, GPR4, ZBP1, BARD1, ASPH, EPO,
FADD, FXR2, UBE2W, SMARCB1, IL13, NDRG1, PAWR, ARMS2, PPP1R1C, NFE2, CDX1, PTGER4, C1QTNF5, A1CF, THY1, VEGFD, KIF5A, RAMP3, TLR1, NR5A1, PITX3, NFATC2, BRCA1, CXCL8, FCMR,
TRPV4, MIRLET7B, YY2, UGT1A, HMGCR, RNASEL, PIDD1, ZFP36, ABCA1, SLC19A1, TK1, HDAC6, HSPA1B, SLBP, PPP2R1A, ADGRG6, CD36, SETDB1, RAPGEF4, PLET1, CD40LG, CYBB, IAPP, ABCC6, IL3RA,
TNK2, CPT2, TBP, FRZB, SNAI2, ITGA6, CNDP2, HDAC1, FKBP5, TAAR1, RTN3, FAT1, ANKFY1, POU2F1, LAMP1, NUP98, FGF10, FGF23, ADA, TNFRSF13C, MAP3K7, PNOC, SCN9A, KCNQ1, HRAS,
PTEN, C5AR2, MTERF1, SLC31A1, ITGB2, CXCL9, CDC14B, CYP11B2, ZFHX3, HSPB1, FPGS, ARHGEF1, HIF1AN, PTCH1, ROCK1, GSTT1, BAALC, TRAF2, NCK2, HOXA9, FGL2, SKI, HMOX1, HMGA2, SUMO1,
MAP3K5, GPER1, CLOCK, FHL3, BID, IGF2, TNFSF8, ASPN, IER3, SCAF1, MET, CEND1, SLC4A4, ATP7A, VCAM1, SNCB, GABRB2, HAMP, AKAP9, GP1BB, GNAT2, FGF9, HIPK2, NME8, KLF14,
STK11, MIR133A1, CRBN, SMAD3, RUNX1, ABCB11, CFLAR, MIR489, WNT7A, SH2B1, DDB2, MDM2, HSF2, S100A8, CDC25A, HGF, SS18, BMI1, CD9, SOX9, YY1, FXYD5, PSMF1, CASZ1, CDKAL1,
GTF2I, F2RL3, GRIN2B, ITM2B, L1CAM, COMP, PIAS4, MYBPC3, KATNB1, MFN2, AIFM3, PTGER2, VAV2, LARS2, SOX2, BECN1, IL1R2, FOXO1, NEDD8, PROK2, HDAC3, CYP2D6, REN, ZNF804A, HES1,
CTNNA1, MMP28, GHSR, NFKBIA, BCL6, SMUG1, PSEN1, CBLB, NEK3, WRN, ESR2, FCGRT, CDKN1B, LIPG, EPB41L3, WAS, FSHR, NPC1L1, GATA6, VIM, BAZ1B, GABRR1, RET, MAF, LAMA2,
POU5F1, LYN, CBX2, GRIN2D, MED25, TRA2B, TEK, NPLOC4, DDIT3, FUT1, LMNA, RBM5, ABCG5, PAX8, PRDX3, SENP1, ENHO, RAN, IFI16, INSR, ATP1B1, PAFAH1B2, TNFRSF9, PDX1, TRIM37,
EGFR, EP400, AMH, ZNF385A, HTL, DPP4, CKS1B, F2RL1, SFMBT1, RXRA, CHRNA5, PCA3, F11, OXTR, KCNA3, TNC, IKBKG, ENGASE, AKR1C3, AURKB, SLC20A1, CASP1, CSNK2A1, ALDH2, IRF6,
RHOA, OTX2, PROC, GTF2IRD1, CHRNA3, PVR, PDCD1, MIR128-2, CRADD, KDM1A, EGLN1, FGF21, PMP22, TP63, F2R, PPP5C, ESCO2, PROZ, HSF1, MAPK7, TNFSF10, DMP1, TNFRSF10B, NFE2L1, SLC34A3,
SCN5A, KDR, PRMT5, ABCC1, PHGDH, CDH1, ERGIC2, CAPN1, AAAS, SLC22A2, MTOR, OPN4, RUNX3, IDE, PROP1, NGF, GAST, RPS6, MAX, FOXN1, KIT, PAX2, DMPK, ABHD5, SRY,
MIR196A1, ECE1, MAPKAPK2, NDNF, ABCB1, IL17A, HOXA10, NLRP1, IL1RN, GRIN1, IRF4, REL, PLAUR, IGFBP6, SMAD7, PCDH15, GLS2, GLIS1, ZMYND10, COL10A1, IQGAP1, MUSK, MIR137, STAT1, EZH1,
LY96, MAP1A, CXCR1, NPPC, MIR29C, BACE1, NEK2, MRE11, ADORA2A, HNRNPA1, PES1, SLC15A1, MSRB3, GH2, FHIT, CXCR4, ACVR1, ITGAL, HCAR1, NOTCH3, WARS1, DUX4L1, BCL2, CNR1, AMPD1,
HSPA1A, NR3C2, CAPN3, ADGRG1, ZBTB7B, UQCC1, LATS2, IRS1, RASSF5, G6PD, MVP, PDYN, CDKN2B, MIR375, RECQL, IL4, IL15, IRF8, ALKBH5, ATF4, CLDN1, IL6, MUC1, TACR1, NR1I2,
ZHX2, LTO1, AMY2A, SLC52A1, HCK, UFD1, VKORC1, GATA1, ITGB1, ADORA1, SCN8A, PSEN2, ACE, TRIB3, CDKN2AIP, FOLH1, AVP, KRAS, MAGEA1, CABLES1, JUP, SPRED2, MCHR1, MIR15A, MPO,
PRIM1, ROCK2, TDO2, SRF, BEST1, KCNJ11, RICTOR, MAGEA11, MAD2L1BP, PRKCI, SPINT1, NBN, B4GALT1, CDT1, LIPF, NPM1, VAV1, HIF1A, AIRE, PANX1, TNFRSF1B, NEFH, RPL37, ENTPD4, VAV3,
ADIPOQ, EIF4G1, RPS3, GSTK1, ELAVL4, RELN, E2F7, IL12A, EI24, GNRHR, PROM1, TLR7, MEF2A, F5, CCL1, HSD11B2, YWHAQ, NR1H4, SEMG1, DEFA1, CDK2, SPHK1, NF2, KEAP1, ADRB1,
EPOR, CD177, PCDH17, ANXA2R, GOLM1, VEGFA, KLHL20, TGFA, EGLN2, EDNRA, RAB5A, LCK, PLCD1, NPHS2, NODAL, MIR372, PLSCR1, RYR3, PTPN22, PIGR, PPARD, MAPK9, CDK6, HNF1A, CBX5,
SLC26A4, REM2, SMAD4, IFNAR1, NAPA, ACYP1, CASP7, IL7, PIK3C3, MIR451A, DISC1, HCRT, CCS, SLC2A4, NUCLEOLIN, NCOA3, COMT, CYBA, PNPLA2, NR5A2, FZD8, CTRC, PDGFRA, CD38, AGER,
TNFRSF6B, GSN, ITGB3, TRIM31, NPSR1, ZEB2, CD27, EGR1, CCL2, DDR1, ATP1A1, CDK1, PRKAG2, CHEK1, PTAFR, CD274, SLC16A1, MAP2K1, HRH2, JDP2, AFP, ADAM12, MSH2, KCNK2, PRSS1,
MIR1285-1, LHCGR, ASIC1, PDE1A, SFTPA2, TRAF6, QSOX1, MIR146A, TNFRSF25, NOS2, LCP2, NEWENTRY, ADCY1, BMP7, AKT3, ADH1C, HDAC2, ANGPTL8, ASIC3, NLRP4, NGFR, CASP2, MUC4, EYA3, P2RY6,
KISS1, HLA-G, CSTA, SIRT3, RPAP3, ELAVL1, IGF1R, CD1C, ADM, ATP2A2, ACE2, DLAT, LPL, NR4A1, SLC22A3, SLC52A3, ENO2, CCDC88A, ADRA1A, SLC46A1, ATXN8, MLXIPL, REG3A, SKAP1, KLK3,
ALOX15, DEL22Q11.2, MMP9, SCN4A, DAXX, EIF2AK2, ENTPD1, DYNLT1, TGM2, SON, F9, PAPOLA, IFNG, CASP5, F10, TNFSF13, CCN2, VCP, CAV1, MAD2L1, EHMT2, ADCY8, IL1R1, TNFRSF11B, SIGIRR,
CR1, RPS6KA3, CAVIN1, KL, ESRP2, CBS, DIO2, AICDA, CD46, RAD23A, SLCO1B1, P2RY2, TXNRD1, NFKB2, USP9X, CTLA4, MIR196A2, TRPM6, CD209, NR0B2, UMPS, KCNH2, CADM1, FRS3, NRGN,
STX1A, TNFAIP3, ALCAM, CXCR2, RAPGEF3, UCN2, FCRL3, B2M, KDM5A, MAPK3, ENG, PITX1, PLCG1, RBPJ, RUNX2, WNK1, HLA-DMB, OPCML, TNFRSF1A, PGLYRP1, IGHV4-59, DEFB4A, XBP1, HPSE, GPRC5A,
EFNA2, CD2, LTF, MIRLET7A3, FOXP1, RASA1, CD276, ALAS1, H2AX, CALM1, NCOR2, NMNAT2, PRG4, E2F8, AJAP1, GCM2

Gene set: mechanisms
